# MAP3K14

Organism: Homo sapiens
Source: miEAA, NPInter mature

microRNAs (6):
hsa-miR-155-3p, hsa-miR-3136-5p, hsa-miR-370-3p, hsa-miR-193b-3p, hsa-miR-631, hsa-miR-296-3p
